Dpy30 (dpy-30, histone methyltransferase complex regulatory subunit)
Mus musculus, TransmiR v3, ChIP-seq

Level 1: binding at a predicted promoter (17):
- mmu-mir-138-2
- mmu-mir-7060
- mmu-mir-7061
- mmu-mir-6236
- mmu-mir-7073
- mmu-mir-1893
- mmu-mir-342
- mmu-mir-7053
- mmu-mir-30e
- mmu-mir-707
- mmu-mir-719
- mmu-mir-12191
- mmu-mir-7065
- mmu-mir-1898
- mmu-mir-30c-1
- mmu-mir-101c
- mmu-mir-8097

Level 2: binding at a promoter supported by high-throughput data (23):
mmu-mir-1191a mmu-mir-151 mmu-mir-1843b mmu-mir-1938 mmu-mir-1960 mmu-mir-3084-2 mmu-mir-3098 mmu-mir-32 mmu-mir-6898 mmu-mir-6907 mmu-mir-6912 mmu-mir-6948 mmu-mir-6955 mmu-mir-6958 mmu-mir-7026 mmu-mir-7029 mmu-mir-7068 mmu-mir-7071 mmu-mir-7119 mmu-mir-7237 mmu-mir-7238 mmu-mir-7657 mmu-mir-7670
